ganglion development
Homo sapiens, Harmonizome dataset GO Biological Process Annotations 2023

The process whose specific outcome is the progression of a ganglion over time, from its formation to the mature structure. (Gene Ontology, GO_0061548)

Link: http://amigo.geneontology.org/amigo/term/GO_0061548
Set type: biological process
Association: gene-biological process associations from curated gene annotations
Measurement: association by literature curation

Genes (12):
- FZD3 (frizzled class receptor 3)
- SEMA3A (semaphorin 3A)
- NELL1 (neural EGFL like 1)
- NELL2 (neural EGFL like 2)
- SEMA3F (semaphorin 3F)
- ASCL1 (achaete-scute family bHLH transcription factor 1)
- PHOX2B (paired like homeobox 2B)
- INSM1 (INSM transcriptional repressor 1)
- CTNNB1 (catenin beta 1)
- POU4F2 (POU class 4 homeobox 2)
- UNC5C (unc-5 netrin receptor C)
- TUBB3 (tubulin beta 3 class III)
